Organism: Homo sapiens
Source: CellMarker 2.0
Tissue: Blood
Condition: Familial platelet disorder with a predisposition to myeloid malignancy

Marker genes (2):
- CD42: experiment (PMID 33569577)
- ITGA2B (integrin subunit alpha 2b): reported as CD41; experiment (PMID 33569577)

Cell type: Induced pluripotent stem cell (iPSC), Blood, Familial platelet disorder with a predisposition to myeloid malignancy
Papers: RUNX-1 haploinsufficiency causes a marked deficiency of megakaryocyte-biased hematopoietic progenitor cells. Blood 2021 (PMID 33569577)
